Therapeutic Target Database, successful target

Drugs by highest clinical status
Approved: Vamorolone (agonist)
Phase 2: CORT125281 (antagonist); ISIS-GCCR
Phase 1: ORIC-101 (antagonist); AZD9567 (modulator); A-348441 (inhibitor)
Investigative: 1-Methoxy-6-phenyl-6H-benzo[c]chromen-8-ylamine (inhibitor); RU26988 (agonist); ENDIANDRIN A (inhibitor); 1-(3-CHLORO-4-FLUOROPHENYL)-2,2,2-TRIFLUORO-1-(1-(4-FLUOROPHENYL)-1H-INDAZOL-5-YL)ETHANOL (ENANTIOMERIC MIX) (inhibitor); 1-(2,3-DICHLOROPHENYL)-2,2,2-TRIFLUORO-1-(1-(4-FLUOROPHENYL)-1H-INDAZOL-5-YL)ETHANOL (ENANTIOMERIC MIX) (inhibitor); 2,2,2-TRIFLUORO-1-(4-FLUOROPHENYL)-1-(1-(4-FLUOROPHENYL)-1H-INDAZOL-5-YL)ETHANOL (DIASTEREOMERIC MIX) (inhibitor); 1-Methoxy-6-phenyl-6H-benzo[c]chromene (inhibitor); DI-O-METHYLENDIANDRIN A (inhibitor); OXDEX (inhibitor); RU28362 (agonist); deoxycorticosterone (agonist); RU-43044 (inhibitor); (11-BETA)-11,21-DIHYDROXY-PREGN-4-ENE-3,20-DIONE (agonist); LG-120838 (inhibitor); Epierenone (inhibitor); LGD-5552 (inhibitor); AL-43 (inhibitor); CP-409069 (inhibitor); CP-394531 (inhibitor); WAY-214950 (inhibitor); 4-(4-butylpiperidin-1-yl)-1-o-tolylbutan-1-one (inhibitor)

Function: Has a dual mode of action: as a transcription factor that binds to glucocorticoid response elements (GRE), both for nuclear and mitochondrial DNA, and as a modulator of other transcription factors. Affects inflammatory responses, cellular proliferation and differentiation in target tissues. Involved in chromatin remodeling. Plays a role in rapid mRNA degradation by binding to the 5' UTR of target mRNAs and interacting with PNRC2 in a ligand-dependent manner which recruits the RNA helicase UPF1 and the mRNA-decapping enzyme DCP1A, leading to RNA decay. Could act as a coactivator for STAT5-dependent transcription upon growth hormone (GH) stimulation and could reveal an essential role of hepatic GR in the control of body growth. Receptor for glucocorticoids (GC).
Class: mRNA target
Synonyms: Nuclear receptor subfamily 3 group C member 1 (mRNA); Glucocorticoid receptor (mRNA); GRL (mRNA); GR (mRNA); Alpha-A (mRNA)
Gene: NR3C1
Target: Glucocorticoid receptor messenger RNA (GCR mRNA)
